TRIM52-AS1 (Homo sapiens): relations recorded in curated interaction databases

TRIM52-AS1 interacts with DDX39A (BioGRID) [PMID 32393512]; IGFBP3 (BioGRID) [PMID 35676608].